GO term: cellular response to follicle-stimulating hormone stimulus
Species: Gallus gallus
Database: Gene Ontology annotations
Description: Any process that results in a change in state or activity of a cell (in terms of movement, secretion, enzyme production, gene expression, etc.) as a result of a follicle-stimulating hormone stimulus.
Identifier: GO:0071372
Synonyms: cellular response to follicle stimulating hormone stimulus; cellular response to FSH stimulus
Parent terms: is a response to follicle-stimulating hormone; is a cellular response to gonadotropin stimulus
Aspect: biological process
Evidence codes: IEA electronic annotation; ISS sequence or structural similarity

Genes annotated directly (2):
- NOTCH1 (notch 1): involved in, IEA
- FSHR (follicle stimulating hormone receptor): involved in, IEA; ISS
